GO term: Fc-epsilon receptor I complex
Species: Canis lupus familiaris
Database: Gene Ontology annotations
Description: A protein complex composed of an Fc-epsilon RI alpha chain and an Fc-epsilon RI gamma chain dimer with or without an Fc-episilon RI beta chain and additional signaling components. The complex functions primarily as an activating receptor for IgE.
Identifier: GO:0032998
Synonyms: FceRI complex
Parent terms: is a Fc receptor complex
Aspect: cellular component
Evidence codes: IBA biological aspect of ancestor; IEA electronic annotation

Genes annotated directly (2):
- FCER1G (Fc epsilon receptor Ig): part of, IEA; IBA
- MS4A2 (membrane spanning 4-domains A2): part of, IBA; IEA
